GO term: negative regulation of mitotic DNA damage checkpoint
Species: Sus scrofa
Database: Gene Ontology annotations
Description: Any process that stops, prevents or reduces the frequency, rate or extent of mitotic DNA damage checkpoint.
Identifier: GO:1904290
Synonyms: down regulation of mitotic DNA damage checkpoint; down-regulation of mitotic DNA damage checkpoint; downregulation of mitotic DNA damage checkpoint
Parent terms: is a negative regulation of cell cycle process; is a positive regulation of mitotic cell cycle; is a regulation of mitotic DNA damage checkpoint; is a negative regulation of DNA damage checkpoint
Regulates: negatively regulates mitotic DNA damage checkpoint signaling
Aspect: biological process
Evidence codes: IEA electronic annotation

Genes annotated directly (1):
- PPP1R10 (protein phosphatase 1 regulatory subunit 10): involved in, IEA
